Organism: Schizosaccharomyces pombe
Source: Gene Ontology annotations
Aspect: molecular function
Evidence codes: EXP inferred from experiment; IBA biological aspect of ancestor; IDA direct assay; IEA electronic annotation; IGI genetic interaction; IMP mutant phenotype; ISM sequence model; ISO sequence orthology; ISS sequence or structural similarity; NAS non-traceable author statement; TAS traceable author statement

Genes annotated directly (28):
- apc10 (anaphase-promoting complex substrate recognition subunit Apc10): contributes to, IBA
- apc11: enables, TAS (happens during mitotic anaphase A; has input cut2; part of positive regulation of mitotic sister chromatid separation) PMID:10651900; IEA; IBA
- asr1: enables, ISO PMID:19064926
- dma1: enables, IDA (happens during mitotic metaphase; has input sid4; occurs in mitotic spindle pole; part of negative regulation of septation initiation signaling) PMID:21131906; IDA (has input sid4) PMID:22669973; IDA (has input dma1) PMID:22809626; IDA (has input dma1; part of deactivation of mitotic spindle assembly checkpoint) PMID:29975113; 4 more
- doa10: enables, IEA; ISO (part of ERAD pathway); IBA
- dsc1: enables, EXP (happens during cellular response to hypoxia; has input sre2; part of SREBP signaling pathway) PMID:21504829; IDA PMID:25918164; IMP (has input sre1) PMID:27655872; IMP (has input sre2) PMID:27655872; 2 more
- dsc2: enables, IEA
- hrd1: enables, IDA (has input sre1) PMID:19520858; IMP PMID:19520858; IEA; IBA
- hul5: enables, IEA; ISO (part of ERAD pathway); IBA
- mlo2: enables, IEA
- mot2 (CCR4-Not complex subunit Mot2): enables, EXP (happens during single-celled organism vegetative growth phase; has input mei2; part of positive regulation of nuclear mRNA surveillance of meiosis-specific transcripts) PMID:28841135; IEA
- nse1: enables, IDA (has input nse4) PMID:35011726; IDA (has input nse3) PMID:35011726; IEA; ISS
- pib1: enables, IGI with sec3 (has input sec3; part of cytoplasm protein quality control by the ubiquitin-proteasome system) PMID:28765280; IEA
- pqr1: enables, IMP (has input pho84; part of regulation of phosphate transmembrane transport) PMID:34147496; IEA; IBA
- prp19: enables, IEA; ISO; ISS
- pub1: enables, IDA (has input aat1; part of negative regulation of Golgi to plasma membrane protein transport) PMID:22194353; EXP PMID:24454826; IMP (has input any1; part of clathrin-dependent endocytosis) PMID:24876389; IMP (has input nbr1; part of cytoplasm to vacuole targeting by the NVT pathway) PMID:26365378; 3 more
- pub2: enables, IGI with pub1 PMID:11956316; IMP (has input nbr1; part of cytoplasm to vacuole targeting by the NVT pathway) PMID:26365378; IEA; IBA
- rad8: enables, IMP (happens during mitotic S phase; has input pcn1) PMID:27151298; IEA; ISS
- rbx1: enables, IDA PMID:16024659; IEA; IBA
- rfp1: enables, IEA
- rrp1 (ATP-dependent DNA helicase): enables, EXP PMID:34157114; IEA
- rrp2: contributes to, IDA (has input top2) PMID:28552615 | enables, IEA; ISS
- san1 (RING finger protein): enables, IMP (has input asf1; part of ubiquitin-dependent protein catabolic process) PMID:21324894; IBA
- slx8: contributes to, IDA (has input top2) PMID:28552615 | enables, IDA PMID:17762864; IDA PMID:17762865; IEA
- SPOM_SPAC12B10.01C: enables, EXP (happens during single-celled organism vegetative growth phase; has input php4) PMID:38272226; IEA; IBA
- ubc13 (ubiquitin-conjugating enzyme Ubc13): enables, IMP (has input nbr1; part of cytoplasm to vacuole targeting by the NVT pathway) PMID:26365378
- ubr1: enables, IMP (has input mei2) PMID:11702950; IMP (has input pap1; has input rhp6) PMID:23209828; IEA; IBA
- ubr11: enables, IMP (has input sde2; part of ubiquitin-dependent protein catabolic process via the N-end rule pathway) PMID:28947618; IEA; IBA

Genes annotated directly: enables, IEA; ISS; IBA (6):
cyp8, dbl4, hel2, irc20, itt1, rkr1

Genes annotated directly: enables, ISM (9):
- rnf170
- rhp16 (ATP-dependent helicase)
- pep3
- pex12
- cwf24 (zf-C3HC4 domain-containing and GCN5-like protein cwf24)
- pmh1
- SPOM_SPAC16A10.03C (Pep5/Vps11-like zinc finger domain-containing protein)
- sea4
- sea3 (SEA complex subunit Sea3)

Genes annotated directly: enables, IBA (9):
rnf13, SPOM_SPCC4G3.12C, SPOM_SPAC2F3.16, SPOM_SPBC32F12.07C, SPOM_SPBC14F5.10C, rnf10, SPOM_SPAC16E8.13, dbl5, ipa1

Genes annotated directly: enables, IEA; IBA (8):
- brl1
- brl2
- cps3 (zinc finger protein Cps3)
- mpe1
- mug30
- ptr1
- pub3
- SPOM_SPCC1739.01 (zf-CCCH type zinc finger protein)

Genes annotated directly: enables, IBA; ISM (4):
bop1, SPOM_SPBP4H10.07, meu34, SPOM_SPBC15C4.06C

Genes annotated directly: enables, IEA; ISS (5):
- gid2
- gid9
- pas4 (peroxin pas4)
- rhp18
- vps11 (HOPs complex subunit Pep5/Vps11)

Shown not to apply (1):
- rfp2: enables, IDA PMID:17762864; IDA PMID:17762865

Complexes and other annotated entities (1):
- DSC E3 ubiquitin ligase complex: enables, NAS PMID:23760507

Further genes annotated to more specific terms (1):
ufd2

GO term: ubiquitin protein ligase activity
Catalysis of the transfer of ubiquitin to a substrate protein via the reaction X-ubiquitin + S = X + S-ubiquitin, where X is either an E2 or E3 enzyme, the X-ubiquitin linkage is a thioester bond, and the S-ubiquitin linkage is an amide bond: an isopeptide bond between the C-terminal glycine of ubiquitin and the epsilon-amino group of lysine residues in the substrate or, in the linear extension of ubiquitin chains, a peptide bond the between the C-terminal glycine and N-terminal methionine of ubiquitin residues.
Identifier: GO:0061630
Synonyms: protein ubiquitination activity; ubiquitin ligase activity
Parent terms: is a ubiquitin-protein transferase activity; is a ubiquitin-like protein ligase activity
Child terms with annotated genes: ubiquitin-ubiquitin ligase activity (2); histone ubiquitin ligase activity (3)
